Organism: Rattus norvegicus
Source: Rat Genome Database disease ontology annotations
Evidence codes: ISO sequence orthology

Genes annotated directly (17):
- Il4r (interleukin 4 receptor): ISO PMID:16280132
- Gpx3 (glutathione peroxidase 3): ISO PMID:28738977
- Mmp1 (matrix metallopeptidase 1): ISO PMID:21154774
- RT1-Db1 (RT1 class II, locus Db1): ISO PMID:11099146 | susceptibility, ISO PMID:16303674
- Hspa1l (heat shock protein family A (Hsp70) member 1 like): ISO PMID:22922572
- Lta (lymphotoxin alpha): ISO PMID:19833626
- Tnf (tumor necrosis factor): ISO PMID:11189185
- Il6 (interleukin 6): ISO PMID:11189185 | susceptibility, ISO PMID:22385075
- RT1-Ba (RT1 class II, locus Ba): treatment, ISO PMID:11493203
- Mtr (5-methyltetrahydrofolate-homocysteine methyltransferase): susceptibility, ISO PMID:16778415
- Mthfr (methylenetetrahydrofolate reductase): ISO from CTD PMID:16275406; ISO PMID:20798492 | susceptibility, ISO PMID:15775757
- Itga2 (integrin subunit alpha 2): susceptibility, ISO PMID:16525573
- Nos3 (nitric oxide synthase 3): ISO PMID:23560644
- Serpine1 (serpin family E member 1): susceptibility, ISO PMID:22672326
- Hspa1a (heat shock protein family A (Hsp70) member 1A): ISO PMID:22922572
- Hspa1b (heat shock protein family A (Hsp70) member 1B): ISO PMID:22922572
- Igf1 (insulin-like growth factor 1): treatment, ISO PMID:21108784

Shown not to apply (1):
- Mthfr : no association, ISO PMID:16572609

Disease: Sudden Hearing Loss
Sensorineural hearing loss which develops suddenly over a period of hours or a few days. It varies in severity from mild to total deafness. Sudden deafness can be due to head trauma, vascular diseases, infections, or can appear without obvious cause or warning.
Identifier: DOID:9003817
Synonyms: SSHL; SSNHL; Sudden Deafness; sudden sensorineural hearing loss
Parent terms: is a sensorineural hearing loss
